Organism: Homo sapiens
Source: Gene Ontology annotations
Aspect: biological process
Evidence codes: ISS sequence or structural similarity

Genes annotated directly (1):
- STAT1 (signal transducer and activator of transcription 1): involved in, ISS

GO term: negative regulation of metanephric nephron tubule epithelial cell differentiation
Any process that decreases the frequency, rate or extent of metanephric nephron tubule epithelial cell differentiation.
Identifier: GO:0072308
Parent terms: is a negative regulation of nephron tubule epithelial cell differentiation; is a regulation of metanephric nephron tubule epithelial cell differentiation
Regulates: negatively regulates metanephric nephron tubule epithelial cell differentiation
